Set: PMC3041769-pone.0016596.s001.xls-table S1 SUDHL4 Up Or down-Symbol
Species: Homo sapiens
Database: Enrichr library Rummagene signatures
Study: PMC3041769
Set type: gene sets mined from supplementary tables of open-access papers
Resource: https://rummagene.com/

Labelled up (326):
TBC1D24 CD4 OIP5 EGR1 APLP2 PCDH9 GPR137B NREP EGR2 ZNF791 CDK2 HLA-DMB MCEE TCL1A GLRX LY9 MTHFR GGA2 NABP1 SMARCA2 SERPINB9 PIP5K1B HLA-DRB1 TRAC STX7
BIN2 TCF3 THY1 RTN4IP1 TACC1 PPP1R15A KLHL6 CLEC2D TNS3 TRIM9 SULT1A1 PDZRN3 RASA4 MTRF1 MAP3K7CL ABCG1 RIPOR2 FNDC1 MEF2B NAB2 HNRNPDL UAP1L1 NLRC3 TTC7A PDZRN4
SLA CALML4 DEPTOR ETS1 CMTM3 FAM135A HEMGN FHOD3 ARHGAP25 DAPP1 ITGB7 PRIMPOL RGS2 QRSL1 GABRB2 CSGALNACT2 EHBP1 AFF2 TNFRSF17 MYOM2 SULT1A3 TMC8 SLC2A3 MICAL1 DAAM1
DENND1B UMODL1 BIRC3 SREK1IP1 MFN1 NFKB1 GPR183 ARID5B SQSTM1 HLA-DRB3 NIPAL3 PTPN18 IER2 TAF4B OGG1 BLK KIAA0930 RHBDD1 RPS6KA5 ANK3 OAS1 CD24 WNT5A RFXAP DUSP5
RAB30 BIK RGS1 DNER TXNIP CHST15 CD83 GATAD2B IL2RG SERPINA9 ZFP36 RUBCNL DIDO1 KCNN3 RIOK2 GNL3 ENPP3 SOBP TMBIM1 NFIA BCL2A1 RAB8B BCL2L11 SLC1A1 ACADSB
AMIGO2 VASP SLAMF1 AGO2 POU2F2 KATNAL1 UBE2J1 RASA4B GRAPL HMMR INSIG2 PIM1 KCNMB4 MYO6 ATP2B1 ABAT HLA-DRB4 MSI2 RGCC HLA-DQB1 FCGR2C IL27RA GPER1 EML6 CXXC5
RABGAP1L NIBAN3 EMP3 DCP1B RAB11FIP1 DUSP2 SLC2A5 RRM2B PDP1 FAM43A NEDD4L FCRL5 MME P4HA1 ZYX RNF19B SLC2A14 CAB39L HEXB FCGR2B ARHGAP44 DNAJC1 HSD17B6 VAV3 SLC25A37
FOS BCL7A CTNNA1 KLHL7 PCGF2 DDB2 GADD45A PKIG LOXL2 EIF4G3 SNX5 CLCN6 ID3 FCRL3 RNMT BMP7 ELL3 PTGER4 CYP39A1 TM7SF2 MAP3K8 ARHGEF28 UPP1 TMEM255A VPREB3
RNF144B ALOX5 SLAMF7 DEPDC1 LRRC32 EGR3 DKK1 LYRM7 ERCC4 BLNK ARMCX3 CD79B NOL4 ASB13 SLCO4A1 KLF6 PHLDA1 GDI2 CSTF3 CNR1 MOB3A HLA-DRB5 GRAP CD27 M6PR
CD38 ARL4C KLHL14 TIAM2 DUSP10 FAABTP ZFP36L1 TSC22D1 SLC39A8 MAFF GADD45B HIBCH IDH1 DIS3L NPC1 MTA3 DOK3 WSB1 SDCBP DCN CHEK2 MEN1 AICDA SNX8 ITPKB
RNF11 ITGB2 NEU1 PCED1B SEC24A CFAP20DC SRGN LRP11 LRRK1 CTSB FCRLB B4GALT6 KICS2 FCGR2A STAT3 SAC3D1 TNFAIP3 NR4A1 P2RX5 CCR7 FCRLA TRIB2 TMC6 SULT1A2 TFEC
MUC19 DEF8 BPTF IRF2BP2 NDFIP2 PHACTR1 ST8SIA4 PTGS1 ABCC5 PID1 SYNGR3 ABI3 TPM4 COQ8A RGS3 SERPINB1 PODXL TCF4 NFKBID HLA-DQB2 CREM CD82 ACP3 DTX1 WSB2
FGF14 FAM117B CYSTM1 TMTC4 SGK1 BORCS8-MEF2B NUDT7 TRIB1 ATP2A3 BABAM2 HLA-DQA2 SNTA1 UBR5 OMA1 HLA-DQA1 EEIG1 SULT1A4 PNKD ALKBH2 BCL11A SH2B2 NSG1 IKZF1 MAB21L1 KANK2
TRA
